regulation of cell motility (GO:2000145)
Caenorhabditis elegans, WormEnrichr library Coexpression Predicted GO Biological Process 2018

Set type: genes predicted for the term from their co-expression with genes already linked to it

Genes (200):
aat-3, abl-1, afd-1, ain-2, ajm-1, alg-1, alg-2, ama-1, apa-2, atf-2, atg-2, B0198.3, bug-1, cam-1, cbp-1, cdc-25.2, cdh-3, cdh-4, ced-11, ceh-20, ceh-36, ceh-44, ceh-6, cfi-1, cfz-2,
cgef-1, chd-3, che-2, che-3, clec-78, cls-3, cnt-2, coh-1, col-121, col-76, col-99, crb-1, csk-1, cst-2, cwn-1, daf-1, daf-19, daf-3, ddr-1, dep-1, dgn-1, dlg-1, dpy-22, dpy-23, dpy-27,
dys-1, ebax-1, ebp-1, efn-4, egl-27, egl-30, egl-46, elks-1, emb-5, epg-7, epi-1, eya-1, F14B4.1, F47G4.4, fmi-1, gap-2, gck-4, gei-4, gex-2, git-1, grdn-1, hbl-1, hlb-1, hmp-1, hmp-2,
hmr-1, hst-3.2, ina-1, jac-1, jmjd-3.1, kal-1, klc-2, klp-20, kpc-1, lad-2, lam-1, lam-2, ldb-1, let-413, let-418, let-526, lgl-1, lin-13, lin-17, lin-59, lit-1, lrch-1, lrk-1, lrp-2, lsy-12,
mab-20, madd-2, magi-1, mcd-1, mec-8, mel-11, mep-1, mig-10, mig-15, mrck-1, mtm-3, myrf-2, nab-1, nhr-25, nsy-1, nurf-1, pac-1, pat-3, pbrm-1, pdi-2, pha-4, phkb-1, pkn-1, plx-1, plx-2,
pop-1, pqn-80, prp-8, ptp-3, ptrn-1, R09E10.5, rbc-1, rin-1, rme-6, rpm-1, sam-10, sax-2, sax-3, sax-7, sdc-3, sdn-1, sea-2, sec-16A.2, sel-2, set-16, set-26, shn-1, slo-1, sma-1, sma-9,
snf-1, snrp-200, snx-27, sop-2, sor-1, spat-3, spc-1, src-1, ssl-1, stau-1, sup-26, sup-37, sur-2, syd-1, syd-2, syg-1, syg-2, tam-1, tbc-11, tbc-13, tbx-2, ten-1, tln-1, toca-1, tol-1,
trr-1, ttx-1, tub-2, unc-26, unc-33, unc-34, unc-40, unc-44, unc-5, unc-51, unc-53, unc-70, unc-73, unc-84, vab-1, vab-10, vab-3, vav-1, vps-50, wnk-1, wts-1, zag-1, zfh-2, zfp-1, zoo-1
